amyloid fibril formation
Canis lupus familiaris, Gene Ontology annotations

The generation of amyloid fibrils, insoluble fibrous protein aggregates exhibiting beta sheet structure, from proteins.

Identifier: GO:1990000
Parent terms: is a protein metabolic process; is a supramolecular fiber organization
Aspect: biological process
Evidence codes: IEA electronic annotation

Genes annotated directly: involved in, IEA (5):
- NUP153 (nucleoporin 153)
- B2M (beta-2-microglobulin)
- RIPK1 (receptor interacting serine/threonine kinase 1)
- CD36 (CD36 molecule)
- CSTB (cystatin B)
